# NONHSAG000075

Organism: Homo sapiens
Source: miEAA, NPInter mature

microRNAs (9):
hsa-miR-136-3p, hsa-miR-144-3p, hsa-miR-155-3p, hsa-miR-200b-5p, hsa-miR-200c-3p, hsa-miR-34c-5p, hsa-miR-409-5p, hsa-miR-449a, hsa-miR-449b-3p
